Organism: Homo sapiens
Source: GenCC gene-disease validity submissions

Genes (1):
- TRIT1 (tRNA isopentenyltransferase 1): strong (autosomal recessive, Labcorp Genetics (formerly Invitae)) PMID:1914216 PMID:24901367; strong (autosomal recessive, G2P) PMID:24901367 PMID:28185376; strong (autosomal recessive, PanelApp Australia) PMID:24901367 PMID:28185376

Disease: combined oxidative phosphorylation deficiency 35
Identifier: MONDO:0054742
